Organism: Candida albicans SC5314
Source: Candida Genome Database phenotype annotations

Genes whose perturbation gives this phenotype (1):
- ATC1 (alpha,alpha-trehalase): null, homozygous diploid, classical genetics PMID:25102722

Phenotype: resistance to chemicals: increased (validamycin A)
Parent terms: is a resistance to chemicals: increased
